Disease: Ehlers-Danlos syndrome dermatosparaxis type
Species: Rattus norvegicus
Database: Rat Genome Database disease ontology annotations
Description: An Ehlers-Danlos syndrome that is characterized by severe skin fragility, sagging, redundant skin and that has material basis in mutation in the gene encoding the procollagen protease ADAMTS2 on chromosome 5q35.
Identifier: DOID:0080733
Synonyms: ADAMTS2-RELATED CONDITION; dermatosparaxis; EDS7C; EDS VIIC; Ehlers-Danlos syndrome type VII, autosomal recessive
Parent terms: is a autosomal recessive disease; is a Ehlers-Danlos Syndrome Type 7
Evidence codes: ISO sequence orthology

Genes annotated directly (1):
- Adamts2 (ADAM metallopeptidase with thrombospondin type 1 motif, 2): ISO from CTD; ISO from OMIM; ISO from ClinVar PMID:10417273; 1 more
